Organism: Homo sapiens
Source: Harmonizome dataset TargetScan Predicted Conserved microRNA Targets
Set type: microRNA
Association: target gene-microRNA associations predicted using conserved miRNA seed sequences
Measurement: association by computational motif search

Genes (141):
RBPMS CLXN ARMC2 USP6 USP32 SCAF8 TXNDC15 LRRN3 USP46 LYRM7 SAMD12 IGSF3 POFUT3 PGM2L1 SLIT3 CCER1 GLIS2 CLUH NOL4L HSF5 ZNF319 BBS1 MDC1 CAMKK1 ZNF280B
LRCH1 PRDM10 DNAJB8 FOXE1 SAMD4A TCIM TSGA10 OTX1 TSPAN5 ILF3 OLA1 CHST2 ALG13 ANKIB1 RTKN2 TNFRSF19 NPAS4 RGMB WDR44 ZZEF1 ARMC8 CADM1 ARID1A HCAR1 PPARGC1B
CDC42EP3 ERC2 PRRC2C CD163 NRXN3 APAF1 WWC3 SS18L1 ETV6 APPBP2 PAFAH1B2 PRPF40A USP7 BMPR2 OGFOD3 BARHL1 VCPIP1 GALNT2 KPNB1 TIMELESS TASOR ARHGAP5 SLC6A15 ATF7 PHF8
YWHAZ KIDINS220 YARS2 ZBTB18 ZNF248 PDS5B AK2 NUP153 ZFYVE26 FFAR4 SPAG9 PTP4A2 OPN5 UBE2G1 MCTP2 MAB21L1 MAVS PPP3CB ZKSCAN8 COPS7B E2F6 SLC8A1 TNRC6A FAM53C KPNA3
OGT TMEM229B MCTS1 PER3 PHACTR2 WDR82 NAMPT NHLH1 GPAT4 NCKIPSD SDC4 ULK2 TMTC3 FANCC EFNA5 DPY19L4 PRICKLE2 GNAI3 RCHY1 ATP2A2 ZNF148 EFNB2 FOXN3 UBXN7 SLC25A15
NFAT5 TANC2 NFYB NOS1 LRRC8A XPO4 SYNCRIP TNRC6B PTGR3 POU2F1 NXF1 TNNI1 SYNGR1 STRN SPRY3 RBFOX2

Set: hsa-miR-3680
Link: http://www.targetscan.org/cgi-bin/targetscan/vert_70/targetscan.cgi?mirg=hsa-miR-3680
